Organism: Homo sapiens
Source: Alliance of Genome Resources disease annotations
Evidence codes: IAGP association of genotype and phenotype

Associated genes (1):
- DSG1 (desmoglein 1): implicated, IAGP PMID:10332028; IAGP

Disease: keratosis palmoplantaris striata 1
A keratosis palmoplantaris striata that is characterized by hyperkeratotic lesions that are restricted to the pressure regions extending longitudinally in the length of each finger to the palm and that has material basis in heterozygous mutation in the DSG1 gene on chromosome 18q12.
Identifier: DOID:0081108
Synonyms: keratoderma, palmoplantar striate form 1; Keratoderma, Palmoplantar, Striate Form I; Keratosis Palmoplantaris Striata I; KPPS1; PALMOPLANTAR KERATODERMA I, STRIATE, FOCAL, OR DIFFUSE; PPKS1
Parent terms: is a autosomal dominant disease; is a keratosis palmoplantaris striata
